# microtubule organizing center

Organism: Mus musculus
Source: Gene Ontology annotations
Aspect: cellular component
Further genes annotated only to more specific terms: 900
Evidence codes: IBA biological aspect of ancestor; IDA direct assay; IEA electronic annotation; IGI genetic interaction; ISO sequence orthology; ISS sequence or structural similarity; TAS traceable author statement

An intracellular structure that can catalyze gamma-tubulin-dependent microtubule nucleation and that can anchor microtubules by interacting with their minus ends, plus ends or sides.

Genes annotated directly (27):
- Prkcz (protein kinase C, zeta): located in, IGI with Ndel1 (part of neuron; part of dorsal root ganglion) PMID:19668197; IGI with Aurka (part of neuron; part of dorsal root ganglion) PMID:19668197
- Tubg1 (tubulin, gamma 1): located in, TAS PMID:15007207
- Kif12 (kinesin family member 12): located in, IDA (part of embryo) PMID:22851319
- Nlrp3 (NLR family, pyrin domain containing 3): is active in, ISO | located in, IDA PMID:28656979; IEA; ISO
- Aurka (aurora kinase A): located in, IGI with Ndel1 (part of neuron; part of dorsal root ganglion) PMID:19668197; IGI with Prkcz (part of neuron; part of dorsal root ganglion) PMID:19668197; IDA PMID:27753540
- Cetn1 (centrin 1): located in, IDA (part of embryo) PMID:22851319; IEA
- Mark4 (MAP/microtubule affinity regulating kinase 4): is active in, IDA PMID:28656979; ISO | located in, ISS; IEA; ISO
- Diaph3 (diaphanous related formin 3): is active in, IDA PMID:24069443
- Nek7 (NIMA (never in mitosis gene a)-related expressed kinase 7): is active in, IEA; ISO
- Lats1 (large tumor suppressor): is active in, IEA; ISO
- Nde1 (nudE neurodevelopment protein 1): located in, IDA PMID:11163258
- Pcnt (pericentrin (kendrin)): located in, IDA (part of embryo) PMID:22851319; IDA PMID:8124707; IEA
- Pax2 (paired box 2): located in, ISS; ISO
- Abca2 (ATP-binding cassette, sub-family A member 2): located in, ISS; ISO
- Mlph (melanophilin): located in, IDA (part of fibroblast) PMID:16247022; IDA (part of melanocyte) PMID:16247022
- Ppp1r42 (protein phosphatase 1, regulatory subunit 42): located in, IDA PMID:19886865
- Specc1l (sperm antigen with calponin homology and coiled-coil domains 1-like): is active in, IBA | located in, IDA PMID:21703590
- Ndel1 (nudE neurodevelopment protein 1 like 1): located in, IGI with Aurka (part of neuron; part of dorsal root ganglion) PMID:19668197; IGI with Prkcz (part of neuron; part of dorsal root ganglion) PMID:19668197
- Tekt2 (tektin 2): located in, IDA PMID:24394471; IEA
- Atf6b (activating transcription factor 6 beta): located in, ISS
- Tubgcp2 (tubulin, gamma complex component 2): located in, IEA; ISS; ISO
- Slc25a54 (solute carrier family 25, member 54): located in, IDA PMID:22792342
- Cracr2a (calcium release activated channel regulator 2A): located in, IEA; ISO; ISS
- Tcp1 (t-complex protein 1): located in, IDA PMID:12915127
- Dynlt4 (dynein light chain Tctex-type 4): located in, IDA PMID:23789093; IEA; ISO
- Cenpv (centromere protein V): is active in, IDA PMID:34764261
- Ccp110 (centriolar coiled coil protein 110): located in, IDA (part of embryo) PMID:22851319

Genes annotated directly: is active in, IBA (38):
- 4933427D14Rik (RIKEN cDNA 4933427D14 gene)
- C2cd3 (C2 calcium-dependent domain containing 3)
- Ccdc81 (coiled-coil domain containing 81)
- Ccna1 (cyclin A1)
- Ccna2 (cyclin A2)
- Ccnb1 (cyclin B1)
- Ccnb2 (cyclin B2)
- Ccnd1 (cyclin D1)
- Ccnd2 (cyclin D2)
- Ccnd3 (cyclin D3)
- Ccne1 (cyclin E1)
- Ccne2 (cyclin E2)
- Ccnf (cyclin F)
- Ccnj (cyclin J)
- Ccnjl (cyclin J-like)
- Ccno (cyclin O)
- Cep70 (centrosomal protein 70)
- Cetn3 (centrin 3)
- Clasp1 (CLIP associating protein 1)
- Clasp2 (CLIP associating protein 2)
- Dcdc2a (doublecortin domain containing 2a)
- Dcdc2b (doublecortin domain containing 2b)
- Dcdc2c (doublecortin domain containing 2C)
- Haus3 (HAUS augmin-like complex, subunit 3)
- Ift38 (intraflagellar transport 38)
- Ift46 (intraflagellar transport 46)
- Ift57 (intraflagellar transport 57)
- Kif17 (kinesin family member 17)
- Kifc1 (kinesin family member C1)
- Kifc5b (kinesin family member C5B)
- Mapre1 (microtubule-associated protein, RP/EB family, member 1)
- Mapre2 (microtubule-associated protein, RP/EB family, member 2)
- Mapre3 (microtubule-associated protein, RP/EB family, member 3)
- Pibf1 (progesterone immunomodulatory binding factor 1)
- Rad51d (RAD51 paralog D)
- Specc1 (sperm antigen with calponin homology and coiled-coil domains 1)
- Stil (Scl/Tal1 interrupting locus)
- Tpgs1 (tubulin polyglutamylase complex subunit 1)

Genes annotated directly: located in, IEA (28):
- Actr1a (ARP1 actin-related protein 1A, centractin alpha)
- Actr1b (ARP1 actin-related protein 1B, centractin beta)
- Akap9 (A kinase anchor protein 9)
- Ccdc88b (coiled-coil domain containing 88B)
- Cdc14a (CDC14 cell division cycle 14A)
- Cdk5rap2 (CDK5 regulatory subunit associated protein 2)
- Cep20 (centrosomal protein 20)
- Cep43 (centrosomal protein 43)
- Cetn2 (centrin 2)
- Cetn4 (centrin 4)
- Cplane2 (ciliogenesis and planar polarity effector 2)
- Fam234b (family with sequence similarity 234, member B)
- Glg1 (golgi apparatus protein 1)
- Ift81 (intraflagellar transport 81)
- Katnb1 (katanin p80 (WD40-containing) subunit B 1)
- Lrp1 (low density lipoprotein receptor-related protein 1)
- Myo18a (myosin XVIIIA)
- Nubp1 (nucleotide binding protein 1)
- Nubp2 (nucleotide binding protein 2)
- Pde4dip (phosphodiesterase 4D interacting protein (myomegalin))
- Ppp1cc (protein phosphatase 1 catalytic subunit gamma)
- Spag8 (sperm associated antigen 8)
- Tm9sf2 (transmembrane 9 superfamily member 2)
- Tppp (tubulin polymerization promoting protein)
- Tubgcp3 (tubulin, gamma complex component 3)
- Tubgcp4 (tubulin, gamma complex component 4)
- Tubgcp5 (tubulin, gamma complex component 5)
- Tubgcp6 (tubulin, gamma complex component 6)

Genes annotated directly: located in, IEA; ISO (7):
Aldob Exoc7 Flot1 Knstrn Krt18 Map1s Map4

Genes annotated directly: located in, ISS; IEA; ISO (5):
Arfgef2 Birc6 Ccdc61 Chmp1a Eml4

Identifier: GO:0005815
Synonyms: microtubule organising centre; MTOC
Parent terms: is a cellular anatomical structure; part of microtubule cytoskeleton
Child terms with annotated genes: gamma-tubulin complex (16); centrosome (786); centriole (197); katanin complex (4); interphase microtubule organizing center (5); ciliary basal body (348)
